Disease: intellectual developmental disorder, X-linked 95
Species: Homo sapiens
Database: GenCC gene-disease validity submissions
Identifier: MONDO:0010413

Genes (1):
- MAGT1 (magnesium transporter 1): limited (x-linked, G2P) PMID:18455129
